# Highly expressed in Sperm

Organism: Homo sapiens
Source: miEAA, Cellular miRNAome Highly expressed mature

microRNAs (14):
hsa-miR-21-5p, hsa-miR-16-5p, hsa-miR-146b-5p, hsa-miR-34c-5p, hsa-miR-30a-5p, hsa-miR-10a-5p, hsa-miR-10b-5p, hsa-miR-99a-5p, hsa-miR-191-5p, hsa-miR-26a-5p, hsa-miR-148a-3p, hsa-let-7a-5p, hsa-let-7b-5p, hsa-miR-22-3p
